# MGE-Lateral region

Organism: Homo sapiens
Source: Harmonizome dataset Allen Brain Atlas Prenatal Human Brain Tissue Gene Expression Profiles
Set type: tissue
Association: gene-tissue associations by differential expression of gene across tissues
Measurement: gene expression by microarray

High expression (1641):
XRCC1, POLR2J4, POLR2J, TMEM11, PPP1R35, MAGOH, CHTF18, RANBP1, TIAM1, SNRPC, SLC9A4, TOE1, ATG4D, HMGB3P6, NCOA5, HYI, HELT, SNRPCP2, RPP25L, SCNM1, INCENP, RFC2, SNRPB, MEA1, PAGR1,
UNK, ING5, GPN2, RRP8, ALYREF, DNMT1, RBM42, COMMD4, FBXL12, ACSF3, NOP56, KIF22, CNTROB, MRPL58, ZNF48, YJU2B, CCNF, NOP53, UBE2S, METTL17, HOMER3, PARP16, EIF3G, MUS81, GPS2,
SRRT, USP39, DCP1B, EXOSC10, HAUS7, PID1, KXD1, RALY, PPP2R3B, RRP7BP, HMGB3P27, ASH2L, CHTOP, LOC100131532, NELFE, PUF60, SYCE2, PPIH, MRPL23, CEP131, MUTYH, IKBKB, RRP7A, PMVK, CDK3,
LOC727803, XRCC6, TDP1, ZNF511, ATPAF2, BANP, NIT1, UBIAD1, TMEM39B, DCPS, STOML2, MPST, MRPL9, MTHFD1, OXA1L, POLDIP3, SH3BP4, SPEN-AS1, RIMKLA, C1orf35, SNRPD3, OSGEP, NOSIP, C19orf48P, MVB12A,
JMJD6, ARHGEF39, HMGB3P1, FANCG, GEMIN4, RTL8A, LSM4, CWF19L1, ILF3, AKNAD1, OGG1, HROB, SZT2, NRM, ZNF219, NASP, KAT7, PKMYT1, FKBPL, PMF1, POLD1, TPGS2, SHLD1, CNPY3, MRPL43,
BCL7C, PPP4C, SZRD1, LMAN2, HADH, LOC390705, GINS2, AHSG, KEAP1, POLD2, LOC401127, CKB, SPC24, SAC3D1, FANCA, CHMP4A, ZHX2, SSNA1, RECQL4, EVC2, NCAPD2, PPAN-P2RY11, ANAPC11, MXD3, LOC150776,
PPIE, METTL1, CDCA3, EMC9, NDE1, YJU2, H1-0, PRR13P3, CDC25B, TPX2, FGD3, SLX1A, LOC729088, MKI67, HIRIP3, LOC390282, HMCES, HAUS8, SGF29, EIF3F, UQCRC1, LZTS2, POLR2G, UCKL1, ORC1,
TMEM106C, CENPV, DDB2, NUP85, SNAPIN, TROAP, ZNF384, NOL7, H1-10, PRPF19, EIF1AD, CDT1, SHKBP1, FEN1, DDX27, SRSF9, TAF12, SARS2, SAP30L, RNASEH2C, MEPCE, BEST3, LHX6, TAB1, EIF2D,
HPDL, MSH5, CRTC2, MTCL1, PHRF1, AURKB, POLA2, ARL4D, NME4, TOP1MT, SIM1, MDC1, TRAF2, CLCC1, CS, RPIA, NVL, CSTF1, VAX1, ASRGL1, SAPCD2, HES5, RRM2, AK2, NKPD1,
CHCHD5, LOC100130357, IGF2BP1, RPS6KB2, TIMELESS, TBL2, REEP4, DYNC2I2, RNASE13, LOC729313, ECI1, DND1P2, FUZ, AKR7A3, SRA1, WDR5, DAZAP1, CHAMP1, SMIM10, PABPN1, CDK4, ARL6IP4, FOXM1, SIN3A, SPECC1,
GTF2IP1, CHCHD3, THAP7, PPP1R13L, ACTMAP, TRPT1, STARD9, ASF1B, MRPL22, TPM4, UQCC2, C1RL, PRDX2, APBB2, MRPL53, RHOT2, SLC25A5, EME1, DDX23, SLC25A5P1, IDH2, WDR24, CPSF1, RAB8A, COX8A,
FNTB, SSH2, BIN3, STX10, CENPH, PRPF31, GSX1, TFDP2, PHF19, EIF3K, CLK3, ZSCAN25, SF3A1, MRPS16, KRI1, SNRPA, HMGB3P24, ZNF256, NDUFV3, DHODH, ANKHD1-EIF4EBP3, CDKN2A, CSNK2A2, KDM2A, SNHG10,
ZNF321P, SYMPK, SLC37A4, GLRX5, WRAP73, POP4, HDAC1, LOC81691, PLK1, SEC13, POLR1H, BTN1A1, HNRNPA0, RFC5, CENPM, RAD54L, BGLAP, TMCO6, ZC3H12A, RPS3, PLP2, RANGRF, ESPL1, CHCHD2, SOX2-OT,
DNAJB1, COX14, MCM4, DAXX, PLEKHO1, TACO1, EIF4A3, ACAD9, DBF4B, CDKN2C, NUP210, UQCC3, SPR, BRAT1, SLC29A1, TOMM22, THG1L, SNRPD1, OR2AG2, LRRC42, VRK3, SOX1, SMTN, SCRN2, LOC389842,
ARHGEF40, URAD, MDK, UBE2I, SPECC1L, TACC3, TEDC1, KRT16, ELP5, SFXN2, CENPO, SLX9P1, MGARP, RSRP1, CCDC167, NCAPD3, LOC646903, C16orf95, GSX2, NUDT5, EIF4E2, PLCXD1, DNTTIP1, TALDO1, DUS3L,
SPOUT1, CSNK2B, MCM3, NPPA, TCF19, HIGD2A, PRDX6, UNC45A, ATXN3, POC1A, CATSPER3, NUTF2, SMG9, IQCC, H4C8, SPATA31C1, RPL3P2, URM1, BRMS1, RTEL1, MBD6, CACTIN, DIAPH1, ZNF576, TSEN54,
MRM2, GTSE1, DLX5, CHLSN, CEP152, RTL5, OTUB1, HMGB3, KIFC1, RNFT2, KIF4A, PKN3, SCT, NRARP, OBSL1, DDX39A, ILKAP, SHMT2, POLH, ZNF764, AS3MT, SLC25A28, PHKA2, MTG1, CAD,
TTI1, CEP43, APRT, EDF1, TEPSIN, SFPQ, MICB, HMGB3P22, EIF1P3, FUS, POU3F3, DLX6, TRMT112P6, FBXW8, DHX35, LOC730183, BANF1, TCHP, THAP3, SUDS3, CEMIP2, NFATC3, GALK1, LIG1, AAAS,
MED11, RBL1, DRG2, ARHGEF19, GCN1, BRME1, CBX8, ISCA2, PIM1, AGAP2-AS1, PIMREG, CHEK2, DERL3, MAD2L2, OGFOD3, CHD4, CCDC12, ASXL1, FAF1, GPC1, ZNF524, FBXO42, RNASEH2B, DKC1, STAT3,
SNX1, ESX1, IMPA2, DHX8, LRRC8A, MCRS1, STK24, SLC35H1, GPT2, TBC1D22A-AS1, CUEDC2, HILPDA, CLN6, PRC1, TMEM18, FAM110A, DTYMK, PAF1, RAB34, NTN4, JRK, GUCY1B2, LOC644422, DOK1, RNF26,
MCM5, SFMBT1, GADD45G, DMC1, H2AC20, FLNA, SPAG5, H2AX, C1orf185, GSTM1, CZIB, TRIOBP, AKR7A2, TCEA3, LSM14B, GRHPR, RRP1, ARX, ITFG2, CIRBP, NCAPH, INTS9, DHX38, RCCD1, HACL2,
FRAT1, AGFG2, SNX17, PHYHD1, FOXK2, CXXC1, LOC100129492, POU3F4, MORC2, TEDC2, ANG, GTF3C5, IFT122, TMCO4, GCDH, CDK5RAP2, BORCS8, FADD, SMIM7, MFNG, STIL, PCK2, UBE2T, ZGRF1, TBC1D22A,
PIN1P1, ITGB1BP1, TMEM123, DCXR, DNAJB6, NECTIN2, P3H1, EXOSC8, MIR1915HG, CDC20, MRPL45P2, PLSCR3, PCNT, TK1, SFTA3, FRAT2, LSM7, MXD4, PANK4, SMOX, FANCE, TP53I13, PSMC3, RBMX, MRPL33,
CDC45, BLM, OS9, RACGAP1, PRR11, EZH2, LOC100129616, TRIP10, DNMT3A, HNRNPUL1, THOC5, ANAPC15, EPHA5-AS1, PIF1, RCC2, LMNB2, C1orf50, GFER, ITPKA, SPG7, ATP5MC2, C2orf68, IKZF5, RAD51, DDOST,
LRP5, CAPNS1, SNRNP200, SHMT1, TYRO3, HNRNPL, ZNF691, HLA-DPB1, CHEK2P2, MAML1, RAB27A, CERS2, TRMT44, CHKB, ACOT11, UBE2C, RFC4, CCDC22, TXNRD2, EPB41L4A-AS2, C1orf56, SDR39U1, LOC342541, LYAR, TMEM131L,
IPPK, SMUG1, PPIAP31, GNL1, PHLDB3, ZBTB25, TBC1D2, JPT2, APOBEC3B, METTL25B, SACK1D, ASCL1, ARAP3, ZNF232, LRRC30, PSMB7, MTRFR, LOC493754, ABT1, SREBF1, SRP68, DDX11, PRR14, CDC25C, TOX3,
GINS3, MAP3K8, C14orf93, ZC3H18, LTO1, LMNB1, ARAF, CKAP5, KIF2C, SGO1, PFN2, CBX4, NDUFA7, E2F8, CCNB1, OGFOD2, MCM2, H3C2, FANCD2, NNAT, MYBL2, MOB3B, GTPBP6, NUP214, TTI2,
ZNF143, PLEKHG3, UPF1, SLX9, PLPBP, TOR2A, TMED4, SLC38A10, RMI2, PRPF38A, ATAD3B, NELFCD, SP1, VPS28, CAPZB, MED4, H2BC12, ZNF581, ZNF618, SELENOO, ADIPOR2, FZD5, CDC14C, THOC6, PSMC3IP,
CRB2, RNPEP, MRPL17, COPZ1, COG8, MBD2, INTS11, TOP3A, GABPB1, FMNL3, CPXM1, ECSIT, NDUFAF3, BAZ1B, ZNF76, GBA1, CMKLR2, RPS26, GALT, BSG, RPS6, CDK16, YIF1A, PCBD2, TEF,
MED18, ACTL6A, AAMDC, WDR62, KNSTRN, TUBGCP4, C22orf39, MIS18A, DVL2, DBNDD2, FLT3LG, USP18, ZNF536, WDR76, CDC42EP4, CHRAC1, CDC6, CCDC59, H2AC17, ZNF408, STIP1, RDM1, SGK3, RBM22, CKAP2L,
TMSB4X, JTB, SKA1, ECHDC2, SDF4, TOMM20P4, HMGN2P46, ABAT, GFRA3, JAGN1, ATAT1, LAS1L, FBXO17, POLR2D, HMG20B, SFR1, UBALD2, AIRIM, DDX47, AATF, CAPN2, ZNF224, RNASEH2A, ING1, NDUFA2,
KPNA2, DDR1, LLPH, TMEM79, DMAC2, MAP3K14, SLC39A4, FAM111B, AK4, TRA2B, MGME1, TLCD3A, RGS12, ELAC2, H1-2, H1-3, TYMS, PSMD8, APOBEC3C, METAP1D, PRSS30P, GLA, SNRPD2P1, SRSF5, APOBEC3D,
RUVBL2, MOCOS, CCDC142, NDUFA11, BIRC5, IMPDH2, CLDN19, TINF2, TCF3, ZNF80, E2F1, UBE2CP4, DEPDC5, DHRS3, SF3B5, COA4, RTL10, CYC1, PTBP1, CEP89, TCEA2, MRPL51, DZIP1L, PPP3CA-DT, HSPA1B,
LOC728613, NONO, PAXIP1, TMEM179B, SAP130, C19orf53, HMGCL, CERK, WASF2, ELL3, B9D2, RCE1, ZSWIM9, TRIM28, NBR2, LOXL4, HADHA, HDAC6, NUDT1, LOC100128361, PNLDC1, GAD2, ENKD1, PLAGL2, PRR13,
NDUFA6, RPUSD3, MYH10, NES, HSD17B8, HNRNPK, LENG1, FAM162B, H2AC7, CCDC8, ARRDC1, SLC7A3, COL9A1, SART1, UCP2, TMEM256, GPRC5B, DYNLRB1, CNOT1, H2AB2, CDAN1, BOLA2, CHIC2, OSER1, PLXNA4,
ST8SIA5, RIPK1, PHACTR4, ZCCHC3, BCKDHA, DMAP1, PRPF3, SMARCD1, OVCA2, DTX2, RBFA, RANGAP1, ZBTB37, PTTG2, NHEJ1, CLNK, TFPT, NCAPH2, MED16, PFDN6, CYB5R5, PEF1, ZNF692, NUBP1, P4HB,
FAHD2A, DLX1, TMPO, ILK, NCAPG2, TAC3, KCNIP2, MTMR14, DLEU2, BUD13, TMEM60, TYK2, SRSF6, GNAI2, ARRDC1-AS1, CIAO1, ADA, RETNLB, CTDSP2, RNF130, CENPW, CHST14, EPHX2, ATP5PF, TOMM6,
PFN4, ACP6, PINLYP, ZBTB17, CKLF, CHCHD2P6, GLYATL2, TMEM223, FPGS, LUC7L2, ATL3, IP6K1, GSTK1, DPH7, TMEM234, FIZ1, TJAP1, SNRNP40, NOLC1, IQGAP3, FDXR, GPATCH2L, EXO1, PTOV1, H2BC3,
ZMAT5, CDCA8, SNHG1, GUCD1, SLC9A3-OT1, RBM14, SLC20A1, HSF1, WNT7A, SELENON, ZNF516, HDAC3, LRGUK, PARPBP, SMPD4, MAP3K20, PARP2, UBAP2L, NBPF1, MRPL11, HNRNPM, CEACAM22P, DELE1, PHB1, ZWINT,
SART3, AOPEP, DTL, H4C14, HNRNPAB, GPR50-AS1, PRIM1, TBL3, CENPA, PSRC1, RAE1, CDCA4, C15orf62, THYN1, TOB2P1, SKA3, PHF21B, PTTG1, MYT1, AKAP8, CDKN2B, KMT5A, TCP11L1, PIGO, TP53TG1,
MRPL27, NSD2, TENT4A, NTPCR, PTPN21, RUSF1, PCYT1B, ARHGAP17, BRD7, TRAIP, H2AB1, ATRAID, NKX2-1, MRM3, DSN1, CCDC34, MCM10, CTTN, HCRT, KHNYN, SLFN11, PMS2P3, PCNA, UFD1, CORO2B,
IFNLR1, GABRD, TOB2, GPATCH3, SRSF2, FAH, LOC100130331, NAT9, LMNA, SLC25A35, MTFR2, VPS37A, KLHDC4, MRPS12, NAXE, DPYSL4, PAXX, BRD1, NHP2, MED6, KANSL1-AS1, NUMA1, ZNF560, LOC645166, OTULIN,
DET1, LOC653513, LOC399815, CORO1C, MSI2, GPX7, RNF135, ATAD3A, LMO1, CHTF8, POLA1, EMC3-AS1, FAM111A, NUDT2, CCDC124, AP3S2, IFT25, H2AC4, DBF4, SBNO2, PPIAL4A, SPAG11B, SMARCE1, PTTG3P, ABCG1,
ALKBH3, FLJ45513, DBP, PPP1R36, PKM, PHF8, CHAF1A, SP2, TICRR, OAZ2, RAB5C, ZNRD2, RPL8, BSDC1, MTMR9LP, UBE2R2, RCOR2, ABCC6, FADS1, EHMT1, CDC25A, PMM1, C11orf68, PPIF, ACAA2,
METTL3, HSPA2, GMPPA, LOC100130815, THAP4, HMGB3P30, POLR2H, AHSA2P, IL33, DPF2, SSRP1, APOBEC3F, CCDC9, MRPS9, BABAM1, MYO3A, SLC39A1, CALHM2, PLS3, ORAI1, FGF14-AS2, MCM6, POLR3K, MACIR, ARHGEF2,
LOC728819, ZSWIM8, DEDD, H2AC11, LOC441722, CLIC1, GTF2I, CYTH2, SLC2A4, NUP205, DND1, NENF, FBXO43, PHYKPL, CPNE1, SH3BP1, GALNT5, ODF2, TEAD2, ARHGEF10L, FGFR2, PIN1, RPA2, EXOSC2, PMAIP1,
DDX39B, KHSRP, ARHGAP19, SALL1, DERA, ZNF747, EPHB2, PUSL1, ENO3, TPD52L2, TUT4, MRPL16, MRPL57, EFS, ANXA2P1, KRT10-AS1, KAT5, RANBP3, CASP2, C16orf86, SIVA1, NPC2, DPEP1, GSTP1, H2BC11,
RAN, TRIM56, ALDH16A1, ROMO1, MBIP, SNRNP70, RCC1L, YBX3, KANSL3, SAP30, TXNRD3, ACADS, THRAP3, SOX6, ERLIN1, PPCDC, QPCTL, IGFLR1, RHPN1-AS1, ZSCAN10, RNF115, PAICS, EIF3D, DNAJC9, TRIM6,
ST13P4, BUB3, CREBBP, PHGDH, SELENBP1, MINDY1, LOC441454, SCAMP2, NAG18, PLEKHA2, ERAL1, ZNF317, CAPN6, RFC3, RBM4, TLE3, SUGP2, UBR7, FLJ38668, DFFA, PLA2G3, LOC100129138, MED25, TMEM45A, GMNN,
CWC25, ELP6, USP41P, EML3, RBMXL3, TIMM10, HNRNPA1P33, IRF7, H3C3, KIAA1958, CCNB2, FKBP15, DGKA, ELF2, XPO7, KAT8, TIMCCP1, NADK, FBLN1, PRMT1, PCBP2, ABCC3, ACTR5, SNRNP35, TMEM238,
TRERF1, SSX2B, FANCI, CNOT11, VPS13D, HES4, UBTD2, DNAAF5, RIBC2, SYTL1, ALMS1, ZNF34, SAP30BP, ERCC3, COG4, FLJ37035, C1orf74, MCM8, LOC643387, HNRNPD, ATP9B, DCAF7, CHEK1, DPP9, DECR1,
PPP1CA, RNF114, WNK1, DNM2, SLC25A6, ATPAF1, CBX2, SNX8, NPRL2, RELA, VCF2, TREX1, FUNDC2, EEFSEC, ACTR1B, KANSL1, NUP62CL, SFI1, NFYC, REPIN1, CRY2, MRPL14, RBCK1, PDZRN4, PAGE1,
RMND5B, NR1H2, BLTP2, WDR90, SLC1A5, CLASRP, DRC4, HDLBP, DLX2, GGA1, COL2A1, UBL7, STARD7, CFAP410, H2AC13, NUP62, C15orf40, FBXL6, LIX1L, TIMCC, CCNA1, SPDYE3, NAT10, CYB5R1, RRM1,
ADAMTS5, SLC43A3, H2AC15, HMGB1P1, HSD17B10, DLST, ZNF394, PRPS1L1, RMI1, SIL1, KIF23, ZBTB24, NSMCE1, ZNF660, CLIP3, TEN1, RPS11, ST8SIA4, GSTZ1, ZSCAN5A, BTBD16, TOMM40, DCHS1, PRKD1, POLQ,
LRRC52, ZNF839, MECP2, DUT, PPP2R5C, HNRNPA1L2, C19orf44, BRINP2, PRDM16-DT, DRC10, H3C8, LOC148413, COL1A2, THAP7-AS1, RPRD2, APEX1, GPBP1L1, ITPRIPL1, ILDR2, LUC7L, HNRNPF, LOC145783, TRMT5, SNRPA1, CTPS1,
MORN1, GSTT1, ZNF7, CDK5RAP3, SAPCD1, RGR, CEP83-DT, WDR18, H2AC21, CYBC1, KATNA1, P2RX4, RILPL2, SDC4, UBN1, PMEL, CAPN15, H2AC12, NMT1, THOC3, LINC00543, GNB1, OR8D2, INO80C, H1-1,
COPS7A, KDELR1, NXN, PLA2G10, HMGN2, NUSAP1, SNX5, H4C13, ZNF688, CTC1, PSME1, MAN2B1, PFN1P2, NME6, NPHP4, ZNF837, AKT2, NEDD4L, MCRIP1, VSIG10, DLX6-AS1, DNAI1, TMEM97, PRKD2, COG2,
PROCA1, DHX16, RPL7A, PCYT1A, IFI44, PMS2P2, MGMT, SETD1B, TEX19, EMC4, HERC5, FLJ16124, TBCD, ASTN1, NHSL2, ZSWIM1, HMGN2P15, NUP98, CKS2, DTX3L, EIF6, MID1IP1, HSCB, EWSR1, EXOSC9,
GTF3C2, ATAD2, ATRIP, POTEKP, TIPIN, YARS2, TUBG1, ADPGK, SCRIB, GBA1LP, GPKOW, OXNAD1, HLA-F, CKAP2, CCHCR1, CTDSP1, RER1, TXNDC12, RPL13, PPP4R1, DVL3, INPP5B, HAUS4, NEMP2, ZNF788P,
PCOTH, IFI27L2, IMP4, DONSON, ZFP36L2, CEP55, SSH1, USP28, EPHA4, NKG7, U2AF2, GGCX, TRRAP, TRMU, RBP7, ANKHD1, RCC1, SNRNP25, PDLIM7, MYO1A, ZNF785, KMT2B, GPANK1, C1orf174, TBC1D5,
UFSP2, GPC6, RTF2, EIF3B, MND1, CDC14B, SMARCB1, CDC37, CLPP, HAUS5, WFDC13, LOC100133150, ARMCX6, DPYSL3, PHF21A, H2BC15, KLHL22, CSTF2, GSTT2, MRPL24, ALMS1P1, GSTM4, AUP1, YTHDF1, H2BC9,
ABCB11, ACY1, INPPL1, FOXRED2, ARPC4, WWTR1, FBXL8, BTBD2, CKS1B, FANCB, COX6B1, LRRC37A4P, H2BC21, FGFR1, DHX9, PLXNB2, LOC100132831, RDH13, FN3KRP, RFXANK, THOC1, ZNF704, POLD3, DNMT3B, JMJD4,
RAF1, TRMO, WDR33, CDKN3, HACD4, PABIR3, RPN1, PCDHGC3, PRELID1P1, NDUFA13, WDR6, MANF, TAF15, PPIB, STAT5B, TAF6L, ZNRF2P1, MBD4, CYREN, BOLA1, TJP2, EFCAB3, MUM1, G3BP1, BCKDK,
ZFTRAF1, TP53, PDLIM1, KIF15, PYGL, PAQR4, ORC2, FAM120C, MDH2, ALOX5AP, TONSL, SMC4, SEPTIN10, RORB, ARHGEF1, PHB2, TMUB2, EIF3I, MACROH2A2, PI4KA, KRT16P2, POLR2E, METTL27, DEPDC1B, ZNF101,
EEF1DP3, UNC119B, LY6S-AS1, COA6, EIF2AK1, KRABD5, ESS2, GTF2F1, CCNE2, TIMM8B, RPAP1, TIMM8A, SLC25A10, MED8, BUB1B, GID8, BRD7P3, SEMA3B, SMO, SLC18A2, DDX56, MAF1, HNRNPKP3, EEIG1, LRRC28,
BRD8, BLOC1S1, COQ4, CFAP20, EDEM2, SLC71A3P, BAX, NOL9, H2AC16, PSMB1, ERH, PRPF8, PARS2, ERI2, TGFB1I1, RGPD8
